dATP
Homo sapiens, DSigDB

Evidence: text mining of abstracts

Genes named with it (14):
- TAF8 (TATA-box binding protein associated factor 8): PMID 22785315, 21070945, 20798853, 21739967, 23065963, 23630267
- WDTC1 (WD and tetratricopeptide repeats 1): PMID 22062585, 23629510, 23093496, 20007608, 21372131, 21295588
- MTG1 (mitochondrial ribosome associated GTPase 1): PMID 21315360, 22907786, 22531138, 24828500, 23702198, 20007608
- HFM1 (helicase for meiosis 1): PMID 22628485, 20071563, 21811589, 22615856, 24889120, 20688917
- APRT (adenine phosphoribosyltransferase): PMID 22062585, 20305786, 20007608, 21372131, 23416111, 23747922
- CYCS (cytochrome c, somatic): PMID 20405221, 23475483, 21881599, 21297999, 21463108, 21371431
- ATP8A2 (ATPase phospholipid transporting 8A2): PMID 21925507, 23149753, 20976227, 22713474, 20406820, 20727342
- CASP3 (caspase 3): PMID 21371431, 21371431, 24626292, 24626292, 24626292
- ATP1B1 (ATPase Na+/K+ transporting subunit beta 1): PMID 20118258, 22628485, 20305786, 20071563, 22615856, 21372131
- ADAMTS13 (ADAM metallopeptidase with thrombospondin type 1 motif 13): PMID 21336276, 21696159, 24889120, 23416111, 23747922
- CDCA7L (cell division cycle associated 7 like): PMID 21925507, 21925507, 22933704, 21336276, 21336276
- CASP9 (caspase 9): PMID 20099266, 23475483, 21881599, 21297999, 21297999, 21371431
- WDR19 (WD repeat domain 19): PMID 21220123, 20099266, 23475483, 21881599, 21297999, 21371431
- SLC25A1 (solute carrier family 25 member 1): PMID 21315360, 23702198, 20007608, 24889120, 23721485, 23416111
